homophilic cell-cell adhesion
Dictyostelium discoideum, Gene Ontology annotations

The attachment of an adhesion molecule in one cell to an identical molecule in an adjacent cell.

Identifier: GO:0007156
Parent terms: is a cell-cell adhesion
Aspect: biological process
Evidence codes: IDA direct assay

Genes annotated directly (1):
- csaA (cell adhesion molecule): involved in, IDA (part of aggregation involved in sorocarp development) PMID:3320049
